embryonic lethality between somite formation and embryo turning, incomplete penetrance
Mus musculus, Mouse Genome Informatics, Mammalian Phenotype annotations of single-gene genotypes

the appearance of lower than Mendelian ratios of organisms of a given genotype due to death of some, but not all of the organisms between somite formation and the initiation of embryo turning (Mus: E8 to less than E9)

Identifier: MP:0011107
Synonyms: partial embryonic lethality between somite formation and embryo turning
Parent terms: is a embryonic lethality between somite formation and embryo turning; is a embryonic lethality between implantation and placentation, incomplete penetrance

Genes whose perturbation gives this phenotype (20):
- Bcas3 (BCAS3 microtubule associated cell migration factor): Bcas3<tm1.1Msin>/Bcas3<tm1.1Msin> PMID:29618843
- Cops6 (COP9 signalosome subunit 6): Cops6<Gt(RRI087)Byg>/Cops6<Gt(RRI087)Byg> PMID:21317535
- Ctdnep1 (CTD nuclear envelope phosphatase 1): Ctdnep1<tm1Ryn>/Ctdnep1<tm1Ryn> PMID:23469192; Ctdnep1<tm2Ryn>/Ctdnep1<tm2Ryn> PMID:23469192
- Eef1e1 (eukaryotic translation elongation factor 1 epsilon 1): Eef1e1<Gt(OST377244)Lex>/Eef1e1<Gt(OST377244)Lex> PMID:15680327
- Fgfr1 (fibroblast growth factor receptor 1): Fgfr1<tm1Jrt>/Fgfr1<tm1Jrt> PMID:8001822
- Fgl2 (fibrinogen-like protein 2): Fgl2<tm1Pam>/Fgl2<tm1Pam> PMID:12840059
- Gne (glucosamine (UDP-N-acetyl)-2-epimerase/N-acetylmannosamine kinase): Gne<tm1Rhk>/Gne<tm1Rhk> PMID:11929971
- Ilk (integrin linked kinase): Ilk<tm10.1Ref>/Ilk<tm10.1Ref> PMID:23658024
- Kmt2b (lysine (K)-specific methyltransferase 2B): Kmt2b<Gena263>/Kmt2b<tm1Afst> PMID:23826075
- Lig3 (ligase III, DNA, ATP-dependent): Lig3<tm1Czhu>/Lig3<tm1Czhu> PMID:16648486
- Med1 (mediator complex subunit 1): Med1<tm1Rgr>/Med1<tm1Rgr> PMID:10882104
- Myl1 (myosin, light polypeptide 1): Myl1<tm1Nros>/Myl1<tm1Nros> PMID:11884037
- Nhlrc2 (NHL repeat containing 2): Nhlrc2<tm1a(KOMP)Wtsi>/Nhlrc2<tm1a(KOMP)Wtsi> PMID:35258166
- Pdcd10 (programmed cell death 10): Pdcd10<tm1.1Wami>/Pdcd10<tm1.1Wami> PMID:20371769
- Rgs4 (regulator of G-protein signaling 4): Rgs4<tm1.1Jbr>/Rgs4<tm1.1Jbr> PMID:15870291
- Slc34a2 (solute carrier family 34 (sodium phosphate), member 2): Slc34a2<tm1Khan>/Slc34a2<tm1Khan> PMID:19233126
- Smad4 (SMAD family member 4): Smad4<tm1Cxd>/Smad4<tm1Cxd> PMID:9520423
- Stim1 (stromal interaction molecule 1): Stim1<Sax>/Stim1<Sax> PMID:17965774
- Tnnt2 (troponin T2, cardiac): Tnnt2<tm1Feah>/Tnnt2<tm1Feah> PMID:18612386
- Zfp949 (zinc finger protein 949): Zfp949<tm1Htno>/Zfp949<tm1Htno> PMID:27196371
